# GPR6 IDG GPCR ARCHS4 coexpression

Organism: Homo sapiens
Source: Enrichr library ARCHS4 IDG Coexp
Set type: genes whose expression correlates most with the named gene across public RNA-seq samples
Resource: http://amp.pharm.mssm.edu/archs4

Genes (299):
H2AZP4, DDX5, CTD-2574D22.6, GPR153, SETP10, AC093166.3, MYEF2, EPHA3, BLCAP, DCLK1, BEX1, RP11-1046B16.1, TTC3, PGAP4, TAFA2, CXADR, NEFM, ZSCAN23, ANO3, TMEM215, TRPC7, DCC, NPM1P47, GABRB3, FAM227A,
RCAN2, ELAVL4, UBAP1L, TBR1, PCNX4, RP11-700P18.2, PRCD, ARMC2, SYNDIG1L, CTNNA2, RALYL, KIAA1549, MAPK6P3, HCN3, PRMT8, GLYATL1P2, NREP, SHISA7, CTD-2027I19.2, NECAP1P2, NELL2, MAP6, TNRC18P1, AC000041.8, DLG2,
KLC1, PPP2R2B, RP11-511H9.3, VAT1, FSD1L, DIO3, RELN, COX6CP10, MPP2, FAM241B, BEX2, CYP51A1, KMT2E, RP11-529H20.3, LPAR2, LHX9, VXN, KIF3C, ANKS1B, RPL5P30, MYT1L, LINGO2, LHX2, RP5-1049N15.2, TM2D3,
ZNF292, UCHL1, EIF2S2P5, ATL1, FAM229B, HMGB1P24, GCOM1, GDPD1, WSB1, INA, TRH, TRIM36, CNIH2, ATF2, TXNDC16, SYT9, ASTN1, IGFBPL1, CADM1, RTN1, NUDT10, RP11-124L9.1, MAP1B, ZNF493, UBE2E3,
GPR137C, AGPAT4, TOP6BL, HNRNPA3P13, KIF3A, CACNA1E, RP4-682C21.2, MAP1LC3B, PDE10A, FSTL5, CYP51A1P1, TRIM61, SLIRP-OT1, RP11-696L21.2, CHCHD2P9, STX12, TUSC1, TMEM35A, CELF6, PCBP4, EFHC1, RP11-242D8.2, NICOL1, TUBBP6, RPSAP13,
RP11-195C7.3, ADAM20P1, ADCY2, AC009014.3, ZNF197, BEX4, RIMKLBP1, LRRC55, MAGI3, TMEM106B, PTPRO, ZNF33A, TUBB2A, TUBAP1, STK32A, MYO6, ARK2C, RNASEH1P1, RPS3AP4, HECW1, MRFAP1L1, C18orf32, TAGLN3, ANK3, RIMS2,
GDAP1L1, AZI2, DTNA, TRIM46, MYO16, CHN2, CDH18, IFT56, SYT11, CARMIL3, NFASC, CCDC33, ADAM1B, DMRTA2, RPL4P5, SMPD3, GAP43, RP4-809F4.1, ETF1P2, IGLJ3, PJA1, HMGN2P9, RP11-98J23.2, RAD51L3-RFFL, ELAVL2,
CD200, TMEM59L, RERG, FEZF1, RP11-74M13.5, RBP1, GOLGA2P8, SCN3B, GRIK2, PTPDC1, CCDC181, CLGN, TSPAN7, RP11-220H4.6, RP11-22B10.3, SLC17A6, OGA, STMN2, PKIA, PCSK1, TMSB15B, TERF2IP, DAAM1, TUBA1A, HSFY3P,
NDUFB8, STMN1, ACHE, TUBA1C, DYNC1I1, BRINP1, ENO2, ATP8A2, ISLR2, GNG8, PPP1R17, MLLT11, FNBP1L, RAB11FIP2, SUMO1P4, DDAH2, NEFL, RP11-1070B7.2, TAS2R18P, GDAP1, DCAF13P2, RUNDC3B, DRC5, GNAZ, INSM2,
ZNF407, RP5-878I13.1, TUBB3, RSPO3, TUBB2B, RXRG, RP11-697H9.5, CCSER1, PTPN5, FAM131A, CDY4P, LRRN3, KIF5C, GPATCH11, TUSC3, SPACA3, SDHCP3, APBB1, ST8SIA2, CACNB4, CRHR1, TTC9B, GNG3, FOXJ3, STMN4,
YJEFN3, RP3-347M6.2, GFOD1, RP3-403A15.5, CASP3, HMGCR, EPHB1, DPYSL5, TCEAL7, BSCL2, PNISR, PPP1R21, GPC2, S100G, TCEAL5, SCOC, APLP1, MTND1P3, MAP2, MPP3, GABRA4, PTPRD, SOBP, SLIT1, CELF5,
OAZ2, VN1R108P, CNOT3, RP11-266K4.1, MSMO1, GPR88, STOX2, ZNF83, REM2, LHX5, KRT8P50, JAKMIP3, AKAP9, RP11-472F14.4, SGSM1, PTH2, RP11-188C12.2, DNER, KLHL24, NMNAT2, RP11-90H3.2, RP11-420A21.1, CRMP1, PSD3
